Organism: Dictyostelium discoideum
Source: Gene Ontology annotations
Aspect: biological process
Evidence codes: IBA biological aspect of ancestor

Genes annotated directly: involved in, IBA (14):
- DDB_G0267556 (CHR group protein)
- DDB_G0268024 (histone deacetylase family protein)
- DDB_G0268224 (DDT domain-containing protein)
- DDB_G0271052 (CHR group protein)
- DDB_G0285205 (CHR group protein)
- H2Av1 (histone H2A domain-containing protein)
- H2Av2 (histone H2A domain-containing protein)
- H2Av3 (histone H2A domain-containing protein)
- H2AX (histone H2A)
- H2AZ (histone H2A)
- hcpA (HP1-like protein)
- hcpB (HP1-like protein)
- hcpC (HP1-like protein)
- isw (ATP-dependent chromatin-remodelling factor)

Further genes annotated to more specific terms (13):
DDB_G0273237, DDB_G0273673, DDB_G0274269, DDB_G0274483, DDB_G0275159, DDB_G0278761, DDB_G0283719, DDB_G0284153, DDB_G0292960, dotA, sir2A, sir2C, sir2D

GO term: heterochromatin formation
An epigenetic gene silencing mechanism in which chromatin is compacted into heterochromatin, resulting in a chromatin conformation refractory to transcription. This process starts with heterochromatin nucleation, its spreading, and ends with heterochromatin boundary formation.
Identifier: GO:0031507
Synonyms: chromatin silencing; chromatin-mediated silencing; establishment of heterochromatin architecture; heterochromatin assembly
Parent terms: is a cellular component assembly; is a negative regulation of gene expression, epigenetic; is a heterochromatin organization
Child terms with annotated genes: regulatory ncRNA-mediated heterochromatin formation (6); facultative heterochromatin formation (3); constitutive heterochromatin formation (4)
